Organism: Homo sapiens
Source: ChEA3 tissue library, other lower GI
Content: genes co-expressed with the factor in samples of this tissue

Co-expressed genes (300):
LSM10, MRPS24, WBP1, DNAJC4, MRPL34, POP7, RTL8A, SWI5, DNAJC30, PRAF2, SF3A2, ZNF581, PRDX4, NAXE, RP11-599B13.6, RABAC1, HCFC1R1, CUTA, VMA22, SCAND1, YIF1A, ATOX1, LAMTOR1, NDUFS3, POP5,
BBLN, NBDY, DPM2, LSM2, RAB24, THAP7, COPS9, EMC6, JOSD2, LDOC1, ISOC2, NDUFAF3, MRPS14, RP11-196G11.1, GABARAPL2, BAD, MRPL58, RPL26L1, DCTN3, NKIRAS2, PEMT, ZMAT5, CCDC59, SUPT4H1, RHOG,
JAGN1, CAVIN3, RPP21, ZNF593, DRAP1, TMED1, RWDD1, EXOSC4, MRPL2, TIMM13, SPCS1, PPDPF, UBXN1, C12orf57, PIN1, ACOT2, PDRG1, ARL2, NUBP2, NTHL1, MRPS11, CCDC124, PAM16, NDUFA12, NHP2,
RBM42, CLEC11A, CCDC51, SNAPC2, MRPL38, AP2S1, ARF5, CCS, SPATC1L, ZNF428, TRAPPC1, USE1, NXT1, MAP1S, DNAJC19, FLYWCH2, CDK5, LAGE3, DGCR6L, TXN2, WDR83OS, RNASEH2C, RAB4B-EGLN2, ATRAID, PSMD8,
MRPS18B, ANAPC11, DMAC1, TMEM175, MLST8, GPX7, FMC1, TMEM9, NPM3, NUDT5, GPR137, FKBP11, UQCC3, MRPL43, NDUFB10, ANKRD13C-DT, THAP8, SURF2, BCKDHA, CKLF, LINC02572, MRPL17, WDR18, ERCC1, POU2AF3,
TMEM256, NDUFAF2, GNG5, DDAH2, MRPL27, COMMD3-BMI1, RPL18, MANBAL, TCEA2, CUEDC2, STX10, NTMT1, RNASEK, BLVRB, PLOD3, COA4, NCBP2AS2, MRPL23, RTL8B, NDUFB7, MRPL12, UQCC2, BTF3, IDH3G, TMEM14C,
ELOF1, A1BG, FXYD1, C1orf50, CHMP6, SNAP47, TSSC4, SELENOH, UXT, B3GAT3, SNHG32, MRPL53, KRT10, DGUOK, ANAPC15, TAF11, BABAM1, GPANK1, FIS1, TMEM11, MRPL37, APRT, DDA1, APOBEC3C, NDUFAB1,
MYG1, LAMTOR4, CHCHD1, NOSIP, NPRL2, SEC61B, AC009133.22, SDSL, NUDT16L1, NOB1, SGTA, RANGRF, BCKDK, PNKD, PARL, RPS19BP1, YJU2, NDUFA11, ABHD14B, C1QTNF4, COA5, PMF1, PSMB5, TMEM219, BEX4,
NSMCE1, RPUSD3, HIGD2A, MRPS12, FDX2, FIBP, TMEM14A, GET3, NDUFB11, DNPH1, MRPL51, MRPL24, RAMP1, PPIH, RP4-765C7.2, POLR2F, DYNLL1, ATP6V1F, SNRPC, MRPL55, ATP5PO, AURKAIP1, MVB12A, SF3B6, SNRPD3,
ESS2, FARSA, SMIM20, C14orf119, NAA38, NDUFB6, TIMM8B, RABGGTA, SGF29, MRPL4, NME3, AC012314.1, AC012314.2, AC012314.3, AC012314.4, AC012314.5, AC012314.6, UQCRH, PTRHD1, LAMTOR2, MRPS6, TMSB4XP4, PRDX2, STX8, TOMM7,
DHPS, SMNDC1, C8orf33, POLR2G, DAD1, NABP2, AKT1S1, ALKBH7, SIVA1, NDUFA6, NDUFA8, METTL27, HDDC2, MEAF6, BCL2L12, SDHAF1, MZT2B, EEFSEC, BEX3, NUDT1, PGLS, IFI27L2, UBL7, G6PC3, PPP1R14A,
CIAO2B, TOMM6, EXOSC1, PEX39, BANF1, RPS15, RNF25, NFKBIL1, PHPT1, MPV17, POLR3GL, CHID1, ECSIT, COX8A, LSM7, MRPL11, PSMD9, RPP25L, COX7A1, ADRM1, BACC1, CAMTA1, SYNGR1, TXNDC17, NDUFB8

Transcription factor: FIZ1 (FLT3 interacting zinc finger 1)
